protein depropionylation (GO:0106230)
Homo sapiens, miEAA, GO Annotations indirect mature

microRNAs (40):
- hsa-let-7c-5p
- hsa-miR-124-3p
- hsa-miR-125a-5p
- hsa-miR-125b-5p
- hsa-miR-126-3p
- hsa-miR-128-3p
- hsa-miR-132-3p
- hsa-miR-133b
- hsa-miR-138-5p
- hsa-miR-142-5p
- hsa-miR-155-3p
- hsa-miR-155-5p
- hsa-miR-181a-5p
- hsa-miR-181b-5p
- hsa-miR-181c-5p
- hsa-miR-192-5p
- hsa-miR-199a-5p
- hsa-miR-199b-5p
- hsa-miR-200c-3p
- hsa-miR-204-5p
- hsa-miR-215-5p
- hsa-miR-216a-5p
- hsa-miR-217-5p
- hsa-miR-22-3p
- hsa-miR-221-3p
- hsa-miR-23b-3p
- hsa-miR-29c-3p
- hsa-miR-331-3p
- hsa-miR-335-5p
- hsa-miR-34a-3p
- hsa-miR-34a-5p
- hsa-miR-373-3p
- hsa-miR-4474-5p
- hsa-miR-449a
- hsa-miR-449b-5p
- hsa-miR-520c-3p
- hsa-miR-543
- hsa-miR-548at-5p
- hsa-miR-9-5p
- hsa-miR-92a-3p
